Cell type: Proximal tubular cells, Kidney
Species: Mus musculus
Database: singleCellBase
Subtypes: Proximal tubule5; Proximal tubule4; Proximal tubule3; Proximal tubule2; Proximal tubule1; Proximal tubular cells 1; Proximal tubular cells 3; Proximal tubular cells 4; Proximal tubular cells 5; Proximal tubules s1 segment; Proximal tubules s2 segment; Proximal tubules s3 segment
Papers: Single-cell transcriptomics of the Mouse kidney reveals potential cellular targets of kidney disease | Single-Cell Profiling Reveals Sex, Lineage, and Regional Diversity in the Mouse Kidney | Single cell transcriptomics of Mouse kidney transplants reveals a myeloid cell pathway for transplant rejection | Targeting fibroblast growth factor 23-responsive pathways uncovers controlling genes in kidney mineral metabolism | Single cell RNA sequencing uncovers cellular developmental sequences and novel potential intercellular communications in embryonic kidney
Tissue: Kidney

Markers, PMID 29622724 (2):
- Lrp2 (low density lipoprotein receptor-related protein 2)
- Slc27a2 (solute carrier family 27 (fatty acid transporter), member 2)

Markers, PMID 31689386 (2):
- Spp2 (secreted phosphoprotein 2)
- Lrp2 (low density lipoprotein receptor-related protein 2)

Markers, PMID 32970632 (9):
Gatm Ccn1 Mox Lmo3 Aldob Spp2 Gpx3 Ass1 Zbtb20

Markers, PMID 32970632 (6):
Aldob, Ass1, Gatm, Gpx3, Mox, Spp2

Markers, PMID 32970632 (9):
Aldob, Ass1, Ccn1, Gatm, Gpx3, Lmo3, Mox, Spp2, Zbtb20

Markers, PMID 32970632 (6):
Aldob, Ass1, Gatm, Gpx3, Mox, Spp2

Markers, PMID 32970632 (3):
Acy3, Kap, Naosa

Markers, PMID 33159963 (1):
- Slc34a1 (solute carrier family 34 (sodium phosphate), member 1)

Markers, PMID 33420268 (2):
Kap, Slc22a6

Markers, PMID 32694833 (2):
Fbp1, Pck1

Markers, PMID 33301705 (3):
- Slc27a2 (solute carrier family 27 (fatty acid transporter), member 2)
- Slc3a1 (solute carrier family 3, member 1)
- Slc5a12 (solute carrier family 5 (sodium/glucose cotransporter), member 12)

Markers, PMID 32673289 (1):
- Slc5a2 (solute carrier family 5 (sodium/glucose cotransporter), member 2)

Markers, PMID 32673289 (1):
Cubn

Markers, PMID 32673289 (1):
- Pck1 (phosphoenolpyruvate carboxykinase 1, cytosolic)

Markers, PMID 32673289 (2):
- Knl1 (kinetochore scaffold 1)
- Prc1 (protein regulator of cytokinesis 1)

Markers, PMID 33197428 (1):
Slc5a2

Markers, PMID 33197428 (1):
- Slc34a1 (solute carrier family 34 (sodium phosphate), member 1)

Markers, PMID 33197428 (2):
Aqp1, Slc7a13
